ERAD pathway
Xenopus tropicalis, Gene Ontology annotations

The protein catabolic pathway which targets endoplasmic reticulum (ER)-resident proteins for degradation by the cytoplasmic proteasome. It begins with recognition of the ER-resident protein, includes retrotranslocation (dislocation) of the protein from the ER to the cytosol, protein modifications necessary for correct substrate transfer (e.g. ubiquitination), transport of the protein to the proteasome, and ends with degradation of the protein by the cytoplasmic proteasome.

Identifier: GO:0036503
Synonyms: endoplasmic reticulum-associated degradation; protein degradation by ERAD
Parent terms: is a proteasomal protein catabolic process; is a response to endoplasmic reticulum stress; is a response to chemical
Child terms with annotated genes: retrograde protein transport, ER to cytosol (6); ubiquitin-dependent glycoprotein ERAD pathway (2)
Aspect: biological process
Evidence codes: IBA biological aspect of ancestor; IEA electronic annotation; ISS sequence or structural similarity

Genes annotated directly (2):
- aup1 (AUP1, lipid droplet regulating VLDL assembly factor): acts upstream of or within, IEA; ISS | involved in, IBA
- vcp (valosin containing protein): acts upstream of or within, ISS

Genes annotated directly: acts upstream of or within, IEA (8):
erlec1, ube2j1, ubxn8, os9, tmub1, dnajc10, edem1, wfs1

Genes annotated directly: acts upstream of or within, IEA | involved in, IBA (7):
- man1b1 (mannosidase, alpha, class 1B, member 1)
- sel1l (SEL1L adaptor subunit of SYVN1 ubiquitin ligase)
- ube4a (ubiquitination factor E4A)
- yod1 (YOD1 deubiquitinase)
- tmub2 (transmembrane and ubiquitin-like domain containing 2)
- ube4b (ubiquitination factor E4B)
- ube2g2 (ubiquitin conjugating enzyme E2 G2)

Genes annotated directly: involved in, IBA (36):
ankzf1, bag6, calr, calr3, canx, clgn, derl1, derl2, dnajb9, ecpas, faf1, faf2, fbxo2, fbxo27, fbxo44, foxred2, hsp90b1, hspa5, man1a1, man1a2, man1c1, marchf6, nccrp1, psmc6, rnf121,
rnf139, rnf145, rnf145l, rnf185, rnf5, syvn1, trim13, trim59, ubxn4, ufd1, usp19

Further genes annotated to more specific terms (4):
- afg2b (AFG2 AAA ATPase homolog B)
- edem2 (ER degradation enhancer, mannosidase alpha-like 2)
- edem3 (ER degradation enhancer, mannosidase alpha-like 3)
- selenos (selenoprotein S)
